Gene list: ABC transporter-like
Species: Homo sapiens
Database: Harmonizome dataset InterPro Predicted Protein Domain Annotations
Link: https://www.ebi.ac.uk/interpro/entry/IPR003439
Set type: protein domain
Association: protein-protein domain associations by sequence similarity to domain signatures
Measurement: association by computational motif search

Genes (48):
- ABCA1 (ATP binding cassette subfamily A member 1)
- ABCA10 (ATP binding cassette subfamily A member 10)
- ABCA12 (ATP binding cassette subfamily A member 12)
- ABCA13 (ATP binding cassette subfamily A member 13)
- ABCA2 (ATP binding cassette subfamily A member 2)
- ABCA3 (ATP binding cassette subfamily A member 3)
- ABCA4 (ATP binding cassette subfamily A member 4)
- ABCA5 (ATP binding cassette subfamily A member 5)
- ABCA6 (ATP binding cassette subfamily A member 6)
- ABCA7 (ATP binding cassette subfamily A member 7)
- ABCA8 (ATP binding cassette subfamily A member 8)
- ABCA9 (ATP binding cassette subfamily A member 9)
- ABCB1 (ATP binding cassette subfamily B member 1)
- ABCB10 (ATP binding cassette subfamily B member 10)
- ABCB11 (ATP binding cassette subfamily B member 11)
- ABCB4 (ATP binding cassette subfamily B member 4)
- ABCB5 (ATP binding cassette subfamily B member 5)
- ABCB6 (ATP binding cassette subfamily B member 6 (LAN blood group))
- ABCB7 (ATP binding cassette subfamily B member 7)
- ABCB8 (ATP binding cassette subfamily B member 8)
- ABCB9 (ATP binding cassette subfamily B member 9)
- ABCC1 (ATP binding cassette subfamily C member 1 (ABCC1 blood group))
- ABCC10 (ATP binding cassette subfamily C member 10)
- ABCC11 (ATP binding cassette subfamily C member 11)
- ABCC12 (ATP binding cassette subfamily C member 12)
- ABCC2 (ATP binding cassette subfamily C member 2)
- ABCC3 (ATP binding cassette subfamily C member 3)
- ABCC4 (ATP binding cassette subfamily C member 4 (PEL blood group))
- ABCC5 (ATP binding cassette subfamily C member 5)
- ABCC6 (ATP binding cassette subfamily C member 6)
- ABCC8 (ATP binding cassette subfamily C member 8)
- ABCC9 (ATP binding cassette subfamily C member 9)
- ABCD1 (ATP binding cassette subfamily D member 1)
- ABCD2 (ATP binding cassette subfamily D member 2)
- ABCD3 (ATP binding cassette subfamily D member 3)
- ABCD4 (ATP binding cassette subfamily D member 4)
- ABCE1 (ATP binding cassette subfamily E member 1)
- ABCF1 (ATP binding cassette subfamily F member 1)
- ABCF2 (ATP binding cassette subfamily F member 2)
- ABCF3 (ATP binding cassette subfamily F member 3)
- ABCG1 (ATP binding cassette subfamily G member 1)
- ABCG2 (ATP binding cassette subfamily G member 2 (JR blood group))
- ABCG4 (ATP binding cassette subfamily G member 4)
- ABCG5 (ATP binding cassette subfamily G member 5)
- ABCG8 (ATP binding cassette subfamily G member 8)
- CFTR (CF transmembrane conductance regulator)
- TAP1 (transporter 1, ATP binding cassette subfamily B member)
- TAP2 (transporter 2, ATP binding cassette subfamily B member)
